MECKEL SYNDROME
Homo sapiens, Enrichr library ClinVar 2025

Set type: genes associated with a disease
Resource: https://www.ncbi.nlm.nih.gov/clinvar/

Genes (14):
DUOX2, TMEM216, CC2D2A, ATP6V0A2, RPGRIP1L, B9D2, TCTN2, TMEM107, TGFB1, B9D1, CEP290, TMEM231, MKS1, TMEM67
